Organism: Homo sapiens
Source: Harmonizome dataset HPO Gene-Disease Associations
Set type: phenotype
Association: gene-phenotype associations by mapping disease genes to disease phenotypes
Measurement: association by data aggregation

Genes (16):
CLCNKB, BSND, CYP11B2, CYP21A2, KCNJ1, MUC1, CLCNKA, STAR, CYP11A1, SCNN1A, NR0B1, SARS2, SCNN1B, KCNJ10, SLC12A1, SCNN1G

Gene list: renal salt wasting
A high concentration of one or more electrolytes in the urine in the presence of low serum concentrations of the electrolyte(s). (Human Phenotype Ontology, HP_0000127)
Link: http://compbio.charite.de/hpoweb/showterm?id=HP:0000127
